# soft palate

Organism: Mus musculus
Source: Alliance of Genome Resources curated wild-type expression
Aspect: anatomical structure

Genes expressed here (29):
- Uchl1 (ubiquitin carboxy-terminal hydrolase L1): (TS23, immunohistochemistry) PMID:18465790; (TS24, immunohistochemistry) PMID:18465790; 2 more
- Dcn (decorin): (TS24, RNA in situ) PMID:7961765
- Ncam1 (neural cell adhesion molecule 1): (TS26, RT-PCR) PMID:21322090
- Tas2r131 (taste receptor, type 2, member 131): (TS28, RT-PCR) PMID:26377344
- Ddc (dopa decarboxylase): (TS26, RT-PCR) PMID:21322090; (TS26, immunohistochemistry) PMID:21322090
- Prox1 (prospero homeobox 1): (TS28, RNA in situ) PMID:18465790; (TS22, RNA in situ) PMID:18465790; 2 more
- Fgfr1 (fibroblast growth factor receptor 1): (TS24, RNA in situ) PMID:31613912
- Avil (advillin): (TS27, knock-in reporter) PMID:18160648
- Barx1 (BarH-like homeobox 1): (TS24, RNA in situ) PMID:7669690
- Etv5 (ets variant 5): (TS22, RNA in situ) PMID:31613912; (TS24, RNA in situ) PMID:31613912; 1 more
- Fgfr4 (fibroblast growth factor receptor 4): (TS24, RNA in situ) PMID:31613912
- Snap25 (synaptosomal-associated protein 25): (TS26, RT-PCR) PMID:21322090
- Shh (sonic hedgehog signaling molecule): (TS22, immunohistochemistry) PMID:18465790; (TS23, RNA in situ) PMID:18465790; 5 more
- Mdk (midkine): (TS24, RNA in situ) PMID:7867507
- Trp63 (transformation related protein 63): (TS27, immunohistochemistry) PMID:19038788; (TS28, immunohistochemistry) PMID:19038788
- Krt14 (keratin 14): (TS27, immunohistochemistry) PMID:19038788; (TS28, immunohistochemistry) PMID:19038788
- Maob (monoamine oxidase B): (TS26, RNA in situ) PMID:12900932
- Ascl1 (achaete-scute family bHLH transcription factor 1): (TS23, RNA in situ) PMID:18465790; (TS24, RNA in situ) PMID:18465790; 1 more
- Gnat3 (G protein subunit alpha transducin 3): (TS26, immunohistochemistry) PMID:21322090; (TS26, RT-PCR) PMID:21322090; 1 more
- Cst6 (cystatin E/M): (TS28, RT-PCR) PMID:12393798
- Ctnnb1 (catenin beta 1): (TS22, immunohistochemistry) PMID:31613912; (TS26, immunohistochemistry) PMID:31613912; 1 more
- Gli1 (GLI-Kruppel family member GLI1): (TS22, RNA in situ) PMID:31613912; (TS26, RNA in situ) PMID:31613912; 4 more
- Fgf10 (fibroblast growth factor 10): (TS21, RT-PCR) PMID:28982687; (TS23, RNA in situ) PMID:28982687
- Axin2 (axin 2): (TS24, RNA in situ) PMID:31613912; (TS22, knock-in reporter) PMID:31613912; 4 more
- Sox2 (SRY (sex determining region Y)-box 2): (TS28, immunohistochemistry) PMID:19038788; (TS28, knock-in reporter) PMID:17015430
- Fgfr2 (fibroblast growth factor receptor 2): (TS24, RNA in situ) PMID:31613912
- Etv4 (ets variant 4): (TS24, RNA in situ) PMID:31613912; (TS26, RNA in situ) PMID:31613912; 1 more
- Fgfr3 (fibroblast growth factor receptor 3): (TS24, RNA in situ) PMID:31613912
- Casp3 (caspase 3): (TS23, immunohistochemistry) PMID:28982687; (TS22, immunohistochemistry) PMID:28982687

Further genes annotated to more specific terms (5):
Bcl11b Hes6 Myod1 Pygm Tmem14c

Identifier: EMAPA:18949
Parent terms: part of secondary palate
Child terms with annotated genes: soft palate epithelium (10); palatal muscle (14)
